LINC01275
Homo sapiens, Enrichr library lncHUB lncRNA Co-Expression

Set type: genes whose expression correlates most with the named gene across public RNA-seq samples
Resource: https://amp.pharm.mssm.edu/lnchub/

Genes (100):
- AK6 (adenylate kinase 6)
- AKR1B1 (aldo-keto reductase family 1 member B)
- ALAS1 (5'-aminolevulinate synthase 1)
- AMHR2 (anti-Mullerian hormone receptor type 2)
- AS3MT (arsenite methyltransferase)
- ASB4 (ankyrin repeat and SOCS box containing 4)
- ASH2L (ASH2 like, histone lysine methyltransferase complex subunit)
- B4GALT7 (beta-1,4-galactosyltransferase 7)
- BLOC1S1 (biogenesis of lysosomal organelles complex 1 subunit 1)
- BNIP1 (BCL2 interacting protein 1)
- BORCS7-ASMT (BORCS7-ASMT readthrough (NMD candidate))
- C2CD2 (C2 calcium dependent domain containing 2)
- CAMK1 (calcium/calmodulin dependent protein kinase I)
- CCDC107 (coiled-coil domain containing 107)
- CIMIP2B (ciliary microtubule inner protein 2B)
- COPZ2 (coat protein complex I subunit zeta 2)
- COQ10A (coenzyme Q10A)
- COX14 (cytochrome c oxidase assembly factor COX14)
- CRADD (CARD and death domain containing adaptor protein)
- CTSA (cathepsin A)
- CYB5B (cytochrome b5 type B)
- CYP11A1 (cytochrome P450 family 11 subfamily A member 1)
- CYP11B1 (cytochrome P450 family 11 subfamily B member 1)
- CYP17A1 (cytochrome P450 family 17 subfamily A member 1)
- CYP21A2 (cytochrome P450 family 21 subfamily A member 2)
- EBP (EBP cholestenol delta-isomerase)
- EDA (ectodysplasin A)
- EPHX1 (epoxide hydrolase 1)
- ERG28 (ergosterol biosynthesis 28 homolog)
- ETFB (electron transfer flavoprotein subunit beta)
- FDPS (farnesyl diphosphate synthase)
- FDX1 (ferredoxin 1)
- FDXR (ferredoxin reductase)
- FLYWCH2 (FLYWCH family member 2)
- GBE1 (1,4-alpha-glucan branching enzyme 1)
- GNPTG (N-acetylglucosamine-1-phosphate transferase subunit gamma)
- GRAMD1B (GRAM domain containing 1B)
- GRPEL1 (GrpE like 1, mitochondrial)
- GSTA3 (glutathione S-transferase alpha 3)
- HAGH (hydroxyacylglutathione hydrolase)
- HSD3B2 (hydroxy-delta-5-steroid dehydrogenase, 3 beta- and steroid delta-isomerase 2)
- ING2 (inhibitor of growth family member 2)
- INHA (inhibin subunit alpha)
- KCNK3 (potassium two pore domain channel subfamily K member 3)
- KLHDC8B (kelch domain containing 8B)
- LONP1 (lon peptidase 1, mitochondrial)
- MAMSTR (MEF2 activating motif and SAP domain containing transcriptional regulator)
- MAP3K15 (mitogen-activated protein kinase kinase kinase 15)
- MC2R (melanocortin 2 receptor)
- MGARP (mitochondria localized glutamic acid rich protein)
- MMAB (metabolism of cobalamin associated B)
- MRPL34 (mitochondrial ribosomal protein L34)
- MRPL40 (mitochondrial ribosomal protein L40)
- MRPL46 (mitochondrial ribosomal protein L46)
- MSMO1 (methylsterol monooxygenase 1)
- MVD (mevalonate diphosphate decarboxylase)
- MVK (mevalonate kinase)
- NDUFA2 (NADH:ubiquinone oxidoreductase subunit A2)
- NDUFAF1 (NADH:ubiquinone oxidoreductase complex assembly factor 1)
- NDUFC1 (NADH:ubiquinone oxidoreductase subunit C1)
- NFS1 (NFS1 cysteine desulfurase)
- NPTX2 (neuronal pentraxin 2)
- NR0B1 (nuclear receptor subfamily 0 group B member 1)
- NR5A1 (nuclear receptor subfamily 5 group A member 1)
- NSDHL (NAD(P) dependent 3-beta-hydroxysteroid dehydrogenase NSDHL)
- OGFOD2 (2-oxoglutarate and iron dependent oxygenase domain containing 2)
- ORAI3 (ORAI calcium release-activated calcium modulator 3)
- OSGIN1 (oxidative stress induced growth inhibitor 1)
- PELO (pelota mRNA surveillance and ribosome rescue factor)
- PLBD2 (phospholipase B domain containing 2)
- POR (cytochrome p450 oxidoreductase)
- PRADC1 (protease associated domain containing 1)
- PRKACA (protein kinase cAMP-activated catalytic subunit alpha)
- RARRES2 (retinoic acid receptor responder 2)
- RGN (regucalcin)
- SAT2 (spermidine/spermine N1-acetyltransferase family member 2)
- SCARB1 (scavenger receptor class B member 1)
- SERPINA5 (serpin family A member 5)
- SIL1 (SIL1 nucleotide exchange factor)
- SIRT4 (sirtuin 4)
- SLC66A1 (solute carrier family 66 member 1)
- SMIM10L2A (small integral membrane protein 10 like 2A)
- SOAT1 (sterol O-acyltransferase 1)
- SOD1 (superoxide dismutase 1)
- SRA1 (steroid receptor RNA activator 1)
- STAR (steroidogenic acute regulatory protein)
- STOML1 (stomatin like 1)
- SULT2A1 (sulfotransferase family 2A member 1)
- SWI5 (SWI5 homologous recombination repair protein)
- TAFA4 (TAFA chemokine like family member 4)
- TBXA2R (thromboxane A2 receptor)
- TM7SF2 (transmembrane 7 superfamily member 2)
- TMEM120A (transmembrane protein 120A)
- TMEM208 (transmembrane protein 208)
- TRAPPC2L (trafficking protein particle complex subunit 2L)
- TTC1 (tetratricopeptide repeat domain 1)
- UQCC5 (ubiquinol-cytochrome c reductase complex assembly factor 5)
- UROD (uroporphyrinogen decarboxylase)
- VKORC1 (vitamin K epoxide reductase complex subunit 1)
- ZNF275 (zinc finger protein 275)
